GO term: histone H4R3 methyltransferase activity
Species: Drosophila melanogaster
Database: Gene Ontology annotations
Description: Catalysis of the reaction: S-adenosyl-L-methionine + (histone H4)-arginine (position 3) = S-adenosyl-L-homocysteine + (histone H4)-N-methyl-arginine (position 3). This reaction is the addition of a methyl group to the arginine residue at position 3 of histone H4, producing histone H4R3me.
Identifier: GO:0044020
Synonyms: histone H4KR3 methylation; histone H4R3 arginine methylase activity; histone methylase activity (H4-R3 specific); histone methyltransferase activity (H4-R3 specific); histone-arginine N-methyltransferase activity (H4-R3 specific)
Parent terms: is a protein-arginine N-methyltransferase activity; is a histone H4 methyltransferase activity
Aspect: molecular function
Evidence codes: IDA direct assay

Genes annotated directly (1):
- Art1 (Arginine methyltransferase 1): enables, IDA PMID:18468516
